Organism: Sus scrofa
Source: Gene Ontology annotations
Aspect: molecular function
Evidence codes: IBA biological aspect of ancestor; IEA electronic annotation

Genes annotated directly (2):
- A0A4X1TMD3: enables, IEA
- LIF (LIF interleukin 6 family cytokine): enables, IEA; IBA

GO term: leukemia inhibitory factor receptor binding
Binding to an leukemia inhibitory factor receptor.
Identifier: GO:0005146
Parent terms: is a cytokine receptor binding
